prostate epithelial cord elongation (GO:0060523)
Mus musculus, miEAA, GO Annotations indirect mature

microRNAs (16):
- mmu-miR-125b-1-3p
- mmu-miR-344d-3p
- mmu-miR-210-3p
- mmu-miR-669o-3p
- mmu-miR-338-3p
- mmu-miR-425-5p
- mmu-miR-126a-5p
- mmu-miR-216a-5p
- mmu-miR-494-3p
- mmu-miR-669a-3p
- mmu-miR-1912-3p
- mmu-miR-17-5p
- mmu-miR-410-3p
- mmu-miR-669a-3-3p
- mmu-miR-344e-3p
- mmu-miR-758-3p
